GO term: ferric iron transmembrane transporter activity
Species: Escherichia coli K-12
Database: Gene Ontology annotations
Description: Enables the transfer of ferric iron (Fe(III) or Fe3+) ions from one side of a membrane to the other.
Identifier: GO:0015091
Parent terms: is a iron ion transmembrane transporter activity
Child terms with annotated genes: high-affinity ferric iron transmembrane transporter activity (1); ABC-type ferric iron transporter activity (1)
Aspect: molecular function
Evidence codes: IDA direct assay; NAS non-traceable author statement

Genes annotated directly (1):
- fhuC (Fe(3(+)) hydroxamate ABC transporter ATP binding subunit): enables, IDA PMID:1551849; IDA PMID:34887516

Complexes and other annotated entities (6):
- Ferric-citrate outer membrane transporter complex: enables, NAS PMID:12618451
- fiu outer membrane transporter complex: enables, NAS PMID:12746439
- Ferric-enterobactin outer membrane transporter complex: enables, NAS PMID:10383757
- Ferrichrome outer membrane transporter complex: enables, NAS PMID:9353297
- Ferric-catecholate outer membrane transporter complex: enables, NAS PMID:2139424
- Ferric-coprogen outer membrane transporter complex: enables, NAS PMID:2162465

Further genes annotated to more specific terms (2):
- fhuE (ferric coprogen/ferric rhodotorulic acid outer membrane transporter)
- afuC (ABC transporter ATP-binding protein AfuC)
